# elastin catabolic process

Organism: Macaca mulatta
Source: Gene Ontology annotations
Aspect: biological process
Evidence codes: IEA electronic annotation

The chemical reactions and pathways resulting in the breakdown of elastin. Elastin is a glycoprotein which is randomly coiled and crosslinked to form elastic fibers that are found in connective tissue.

Genes annotated directly (1):
- MMP12 (matrix metallopeptidase 12): involved in, IEA

Identifier: GO:0060309
Synonyms: elastin breakdown; elastin catabolism; elastin degradation
Parent terms: is a glycoprotein catabolic process; is a elastin metabolic process
